Compound: anhydrovinblastine
Species: Homo sapiens
Database: DrugCentral

Targets (5):
- ABCB1 (ATP binding cassette subfamily B member 1): transporter
- ABCC1 (ATP binding cassette subfamily C member 1 (ABCC1 blood group)): transporter
- ABCC10 (ATP binding cassette subfamily C member 10): transporter
- ABCC2 (ATP binding cassette subfamily C member 2): transporter
- TUBB4B (tubulin beta 4B class IVb): structural
